diakinesis region organization variant
Caenorhabditis elegans, WormBase phenotype annotations

Animals exhibit variations from control animals in the organization of the germ cell nuclei in the gonad that are in the diakinesis stage. In C. elegans the diakinesis region occurs in the proximal gonad arm and is preceded by the diplotene region. In the diakinesis region oocytes arrest until oocyte maturation occurs.

Identifier: WBPhenotype:0001949
Parent terms: is a gonad morphology variant; is a diakinesis progression during oogenesis variant

Genes whose perturbation gives this phenotype (36):
- rme-8 (J domain-containing protein): (RNAi) WBPaper00038381
- arf-1 (ADP-ribosylation factor 1-like 2): (RNAi) WBPaper00038381
- pigb-1 (Mannosyltransferase): (RNAi) WBPaper00038381
- lmn-1 (Lamin-1): (RNAi) WBPaper00038381
- cct-7 (T-complex protein 1 subunit eta): (RNAi) WBPaper00038381
- ned-8 (Ubiquitin-like protein NEDD8): (RNAi) WBPaper00038381
- eif-3.E (Eukaryotic translation initiation factor 3 subunit E): (RNAi) WBPaper00038381
- rike-1 (RING-type domain-containing protein): (RNAi) WBPaper00038381
- kars-1 (Lysine--tRNA ligase): (RNAi) WBPaper00038381
- cmd-1 (Calmodulin;EF-hand domain-containing protein): (RNAi) WBPaper00038381
- eif-1 (SUI1 domain-containing protein): (RNAi) WBPaper00038381
- tkr-3 (G-protein coupled receptors family 1 profile domain-containing protein): (RNAi) WBPaper00038381
- atad-3 (ATPase family AAA domain-containing protein 3): (RNAi) WBPaper00038381
- smgl-1 (Neuroblastoma-amplified sequence): (RNAi) WBPaper00038381
- vha-17 (V-type proton ATPase subunit e): (RNAi) WBPaper00038381
- fib-1 (rRNA 2'-O-methyltransferase fibrillarin): (RNAi) WBPaper00038381
- Y57E12AL.6 (uncharacterized protein): (RNAi) WBPaper00038381
- hrpr-1 (RRM domain-containing protein): (RNAi) WBPaper00038381
- pars-1 (proline--tRNA ligase): (RNAi) WBPaper00038381
- copb-2 (putative coatomer subunit beta'): (RNAi) WBPaper00038381
- rpl-4 (Large ribosomal subunit protein uL4): (RNAi) WBPaper00038381
- cct-2 (T-complex protein 1 subunit beta): (RNAi) WBPaper00038381
- eef-2 (Elongation factor 2): (RNAi) WBPaper00038381
- egl-45 (Eukaryotic translation initiation factor 3 subunit A): (RNAi) WBPaper00038381
- C05C8.7 (mannose-6-phosphate isomerase): (RNAi) WBPaper00038381
- eif-3.D (Eukaryotic translation initiation factor 3 subunit D): (RNAi) WBPaper00038381
- hmgr-1 (3-hydroxy-3-methylglutaryl coenzyme A reductase): (RNAi) WBPaper00038381
- cct-8 (CCT-theta;T-complex protein 1 subunit theta): (RNAi) WBPaper00038381
- szy-4 (Suppressor of ZYg-1): (RNAi) WBPaper00038381
- rars-1 (putative arginine--tRNA ligase, cytoplasmic): (RNAi) WBPaper00038381
- B0041.9 (ncRNA): (RNAi) WBPaper00038381
- rpc-2 (DNA-directed RNA polymerase subunit beta): (RNAi) WBPaper00038381
- kin-19 (Casein kinase I isoform alpha): (RNAi) WBPaper00038381
- nars-1 (Asparagine--tRNA ligase, cytoplasmic): (RNAi) WBPaper00038381
- csn-2 (COP9 signalosome complex subunit 2): (RNAi) WBPaper00038381
- gld-2 (Poly(A) RNA polymerase gld-2;polynucleotide adenylyltransferase): (RNAi) WBPaper00038381
